Curated Gene Ontology annotations of one organism
Evidence codes: ISS sequence or structural similarity

host cell cytoplasm (cellular component, GO:0030430)
- PA (Protein PA-X): located in, ISS

host cell nucleus (cellular component, GO:0042025)
- PA: located in, ISS

Organism: Influenza A virus (A/gull/Minnesota/945/1980(H13N6))
